# positive regulation of insulin secretion involved in cellular response to glucose stimulus

Organism: Mus musculus
Source: Gene Ontology annotations
Aspect: biological process
Evidence codes: IBA biological aspect of ancestor; IDA direct assay; IEA electronic annotation; IGI genetic interaction; IMP mutant phenotype; ISO sequence orthology; ISS sequence or structural similarity

Any process that increases the frequency, rate or extent of the regulated release of insulin that contributes to the response of a cell to glucose.

Genes annotated directly (36):
- C2cd2l (C2 calcium-dependent domain containing 2-like): acts upstream of or within, IMP PMID:24012759 | involved in, ISS; IBA; IEA; ISO
- Gpr39 (G protein-coupled receptor 39): acts upstream of or within, IMP (positively regulates insulin secretion involved in cellular response to glucose stimulus) PMID:19213833
- Baiap3 (BAI1-associated protein 3): involved in, ISS; IEA; ISO
- Gpld1 (glycosylphosphatidylinositol specific phospholipase D1): involved in, IDA (occurs in type B pancreatic cell) PMID:20153004
- Stx4a (syntaxin 4A (placental)): involved in, IEA; ISO
- Efna5 (ephrin A5): involved in, IMP PMID:17448994
- Ppp3cb (protein phosphatase 3, catalytic subunit, beta isoform): involved in, IMP (occurs in type B pancreatic cell) PMID:11978799; ISO
- Gprc6a (G protein-coupled receptor, family C, group 6, member A): involved in, IMP PMID:28559246
- Tunar (Tcl1 upstream neural differentiation associated RNA): involved in, ISS; ISO
- Agt (angiotensinogen): involved in, IMP PMID:28559246
- Pla2g6 (phospholipase A2, group VI): involved in, IMP PMID:17895289; ISO; IEA
- Bad (BCL2-associated agonist of cell death): involved in, IMP PMID:18223655
- Vsnl1 (visinin-like 1): acts upstream of or within, IDA (occurs in islets of Langerhans) PMID:16731532
- Mpc2 (mitochondrial pyruvate carrier 2): acts upstream of or within, IMP PMID:24910426
- Adcy8 (adenylate cyclase 8): involved in, IMP PMID:25403481; ISS; ISO; IEA
- Arrb1 (arrestin, beta 1): involved in, IMP PMID:19915011
- Abcc8 (ATP-binding cassette, sub-family C member 8): involved in, IMP (occurs in type B pancreatic cell) PMID:16924481
- Trpm4 (transient receptor potential cation channel, subfamily M, member 4): involved in, ISS; ISO
- Gcg (glucagon): involved in, IDA PMID:19915011; IBA
- Nr1h4 (nuclear receptor subfamily 1, group H, member 4): involved in, IMP PMID:20447400
- Cacna1e (calcium channel, voltage-dependent, R type, alpha 1E subunit): involved in, IMP PMID:11923483; IMP PMID:28115397
- Rac1 (Rac family small GTPase 1): involved in, IMP PMID:23412604; ISO
- Trpm5 (transient receptor potential cation channel, subfamily M, member 5): involved in, IMP PMID:20194741
- Atg7 (autophagy related 7): acts upstream of or within, IMP (occurs in type B pancreatic cell; positively regulates insulin secretion involved in cellular response to glucose stimulus) PMID:24105478
- Cacna2d1 (calcium channel, voltage-dependent, alpha2/delta subunit 1): involved in, IMP PMID:11923483; IMP PMID:12881419; IMP PMID:28115397
- Slc2a2 (solute carrier family 2 (facilitated glucose transporter), member 2): involved in, IMP PMID:10823833; IMP PMID:10969832
- Pdx1 (pancreatic and duodenal homeobox 1): acts upstream of or within, IMP PMID:22253604
- C1qtnf12 (C1q and tumor necrosis factor related 12): acts upstream of or within, IDA PMID:22275362
- Cacng4 (calcium channel, voltage-dependent, gamma subunit 4): involved in, IMP PMID:12881419; IMP PMID:28115397
- Gpr68 (G protein-coupled receptor 68): acts upstream of or within, IMP PMID:22733973
- Hif1a (hypoxia inducible factor 1, alpha subunit): acts upstream of or within, IMP (positively regulates insulin secretion involved in cellular response to glucose stimulus) PMID:20440072
- Mlxipl (MLX interacting protein-like): involved in, IGI with Sri PMID:22338092
- Rfx6 (regulatory factor X, 6): involved in, ISS; IEA; ISO
- Gpr27 (G protein-coupled receptor 27): acts upstream of or within, IMP PMID:22253604
- Mrgpre (MAS-related GPR, member E): acts upstream of, IDA PMID:40446798; ISO
- Cacna1c (calcium channel, voltage-dependent, L type, alpha 1C subunit): involved in, IMP PMID:12881419; IMP PMID:28115397

Genes annotated directly: involved in, ISO; IEA (12):
- Abcg1 (ATP binding cassette subfamily G member 1)
- Prkn (parkin RBR E3 ubiquitin protein ligase)
- Sybu (syntabulin (syntaxin-interacting))
- Cartpt (CART prepropeptide)
- Trpa1 (transient receptor potential cation channel, subfamily A, member 1)
- Crh (corticotropin releasing hormone)
- Camp (cathelicidin antimicrobial peptide)
- Nadk (NAD kinase)
- Oxct1 (3-oxoacid CoA transferase 1)
- Ppard (peroxisome proliferator activator receptor delta)
- Dynll1 (dynein light chain LC8-type 1)
- Osbp (oxysterol binding protein)

Genes annotated directly: involved in, ISO (14):
Aldoa Cacna1d Camk2n1 Fto Ghrl Gnas Hcfc1 Kif5b Lepr Lrp1 Myh9 Ncoa6 Sirt1 Slc25a12

Identifier: GO:0035774
Synonyms: positive regulation of insulin secretion in response to glucose
Parent terms: is a positive regulation of insulin secretion; is a regulation of insulin secretion involved in cellular response to glucose stimulus
Regulates: positively regulates insulin secretion involved in cellular response to glucose stimulus
